Gene list: Episodic ataxia
Species: Homo sapiens
Database: Enrichr library Rare Diseases AutoRIF Gene Lists
Set type: genes associated with a disease
Resource: https://amp.pharm.mssm.edu/geneshot/

Genes (128):
- SCN4A (sodium voltage-gated channel alpha subunit 4)
- STS (steroid sulfatase)
- CD46 (CD46 molecule)
- ATXN7 (ataxin 7)
- SLC1A3 (solute carrier family 1 member 3)
- CACNB4 (calcium voltage-gated channel auxiliary subunit beta 4)
- CA2 (carbonic anhydrase 2)
- RNF138 (ring finger protein 138)
- SCAI (suppressor of cancer cell invasion)
- PDC (phosducin)
- MT-ATP6 (mitochondrially encoded ATP synthase 6)
- KCND3 (potassium voltage-gated channel subfamily D member 3)
- MYO7A (myosin VIIA)
- LIPE (lipase E, hormone sensitive type)
- CHRNB2 (cholinergic receptor nicotinic beta 2 subunit)
- ATXN1 (ataxin 1)
- ATP2A3 (ATPase sarcoplasmic/endoplasmic reticulum Ca2+ transporting 3)
- GBA2 (glucosylceramidase beta 2)
- NSD1 (nuclear receptor binding SET domain protein 1)
- STXBP1 (syntaxin binding protein 1)
- CLC (Charcot-Leyden crystal galectin)
- RYR3 (ryanodine receptor 3)
- SCN2A (sodium voltage-gated channel alpha subunit 2)
- KCNQ2 (potassium voltage-gated channel subfamily Q member 2)
- KCNJ1 (potassium inwardly rectifying channel subfamily J member 1)
- LTK (leukocyte receptor tyrosine kinase)
- KCNJ10 (potassium inwardly rectifying channel subfamily J member 10)
- LYN (LYN proto-oncogene, Src family tyrosine kinase)
- FOS (Fos proto-oncogene, AP-1 transcription factor subunit)
- SYT14 (synaptotagmin 14)
- PRRT2 (proline rich transmembrane protein 2)
- CAV2 (caveolin 2)
- NAV1 (neuron navigator 1)
- KCNQ3 (potassium voltage-gated channel subfamily Q member 3)
- LGI1 (leucine rich glioma inactivated 1)
- KCNA5 (potassium voltage-gated channel subfamily A member 5)
- SLC2A1 (solute carrier family 2 member 1)
- RAB3A (RAB3A, member RAS oncogene family)
- SCN1A (sodium voltage-gated channel alpha subunit 1)
- PTS (6-pyruvoyltetrahydropterin synthase)
- TRPC3 (transient receptor potential cation channel subfamily C member 3)
- SH3GL1 (SH3 domain containing GRB2 like 1, endophilin A2)
- MYOD1 (myogenic differentiation 1)
- SCN8A (sodium voltage-gated channel alpha subunit 8)
- SLC19A3 (solute carrier family 19 member 3)
- BCR (BCR activator of RhoGEF and GTPase)
- KCNA4 (potassium voltage-gated channel subfamily A member 4)
- TOR2A (torsin family 2 member A)
- ATP1A2 (ATPase Na+/K+ transporting subunit alpha 2)
- MUSK (muscle associated receptor tyrosine kinase)
- SLC19A2 (solute carrier family 19 member 2)
- UBR4 (ubiquitin protein ligase E3 component n-recognin 4)
- KCNA1 (potassium voltage-gated channel subfamily A member 1)
- ADCY5 (adenylate cyclase 5)
- CACNA1B (calcium voltage-gated channel subunit alpha1 B)
- CACNA1G (calcium voltage-gated channel subunit alpha1 G)
- PRKN (parkin RBR E3 ubiquitin protein ligase)
- TRPV4 (transient receptor potential cation channel subfamily V member 4)
- KCNA2 (potassium voltage-gated channel subfamily A member 2)
- RYR2 (ryanodine receptor 2)
- LRRC7 (leucine rich repeat containing 7)
- CHRNA4 (cholinergic receptor nicotinic alpha 4 subunit)
- NTS (neurotensin)
- SPTBN4 (spectrin beta, non-erythrocytic 4)
- CAPN11 (calpain 11)
- KCNQ1 (potassium voltage-gated channel subfamily Q member 1)
- DAP (death associated protein)
- KCNA6 (potassium voltage-gated channel subfamily A member 6)
- ATP1A3 (ATPase Na+/K+ transporting subunit alpha 3)
- COCH (cochlin)
- CA3 (carbonic anhydrase 3)
- FGF14 (fibroblast growth factor 14)
- GNA14 (G protein subunit alpha 14)
- ANO10 (anoctamin 10)
- RYR1 (ryanodine receptor 1)
- MAL (mal, T cell differentiation protein (MAL blood group))
- TG (thyroglobulin)
- CFTR (CF transmembrane conductance regulator)
- CACNA1S (calcium voltage-gated channel subunit alpha1 S)
- ATXN3 (ataxin 3)
- HTT (huntingtin)
- COIL (coilin)
- HSPG2 (heparan sulfate proteoglycan 2)
- SNAP25 (synaptosome associated protein 25)
- TRIO (trio Rho guanine nucleotide exchange factor)
- DARS2 (aspartyl-tRNA synthetase 2, mitochondrial)
- CACNB2 (calcium voltage-gated channel auxiliary subunit beta 2)
- CCND2 (cyclin D2)
- RER1 (retention in endoplasmic reticulum sorting receptor 1)
- GPI (glucose-6-phosphate isomerase)
- SCN1B (sodium voltage-gated channel beta subunit 1)
- CACNA1C (calcium voltage-gated channel subunit alpha1 C)
- UBC (ubiquitin C)
- KCNJ2 (potassium inwardly rectifying channel subfamily J member 2)
- PIR (pirin)
- CALB2 (calbindin 2)
- GLUD2 (glutamate dehydrogenase 2)
- POU4F3 (POU class 4 homeobox 3)
- VPS13C (vacuolar protein sorting 13 homolog C)
- MALL (mal, T cell differentiation protein like)
- CACNA1A (calcium voltage-gated channel subunit alpha1 A)
- KCNC3 (potassium voltage-gated channel subfamily C member 3)
- TGM6 (transglutaminase 6)
- NALCN (sodium leak channel, non-selective)
- PRKCSH (PRKCSH beta subunit of glucosidase II)
- ACE (angiotensin I converting enzyme)
- STAM (signal transducing adaptor molecule)
- HP (haptoglobin)
- NFIX (nuclear factor I X)
- PKD2 (polycystin 2, transient receptor potential cation channel)
- TTBK2 (tau tubulin kinase 2)
- PTPRR (protein tyrosine phosphatase receptor type R)
- GCH1 (GTP cyclohydrolase 1)
- RHO (rhodopsin)
- STX1A (syntaxin 1A)
- CAV1 (caveolin 1)
- BOK (BCL2 family apoptosis regulator BOK)
- GABRG2 (gamma-aminobutyric acid type A receptor subunit gamma2)
- POLE (DNA polymerase epsilon, catalytic subunit)
- ITPR1 (inositol 1,4,5-trisphosphate receptor type 1)
- UNC13B (unc-13 homolog B)
- REN (renin)
- CD2 (CD2 molecule)
- ASS1 (argininosuccinate synthase 1)
- BID (BH3 interacting domain death agonist)
- PNKD (PNKD metallo-beta-lactamase domain containing)
- CACNA1F (calcium voltage-gated channel subunit alpha1 F)
- PDHA1 (pyruvate dehydrogenase E1 subunit alpha 1)
